Organism: Homo sapiens
Source: Enrichr library Jensen TISSUES (part 3 of 4)
Set type: genes or proteins expressed in a tissue or cell type
Resource: http://tissues.jensenlab.org/

Genes, continued:
MLPH, MLST8, MLX, MLXIP, MLYCD, MMAA, MMAB, MMACHC, MMADHC, MMD2, MMEL1, MMGT1, MMP10, MMP11, MMP14, MMP15, MMP2, MMP21, MMP24, MMP25, MMP26, MMP3, MMP8, MMRN1, MMRN2,
MMS19, MMUT, MN1, MNAT1, MNMIP1, MNS1, MOB1A, MOB1B, MOB2, MOB3A, MOB3B, MOB3C, MOB4, MOCOS, MOCS1, MOCS2, MOCS3, MOGAT1, MOGAT2, MOGAT3, MOGS, MOK, MON1B, MORC2, MORC3,
MORC4, MORF4L1, MORF4L2, MORN1, MORN3, MORN4, MORN5, MOS, MOSPD1, MOSPD2, MOSPD3, MPC1, MPDU1, MPDZ, MPEG1, MPG, MPHOSPH10, MPHOSPH6, MPHOSPH8, MPHOSPH9, MPI, MPL, MPND, MPP1, MPP3,
MPP7, MPPE1, MPRIP, MPV17L, MPZL1, MPZL2, MPZL3, MRAP, MRAP2, MRAS, MRC2, MRE11, MRFAP1, MRGPRD, MRGPRE, MRGPRF, MRGPRG, MRGPRX2, MRI1, MRM3, MRNIP, MRO, MROH1, MROH2A, MROH8,
MROH9, MRPL1, MRPL10, MRPL11, MRPL13, MRPL14, MRPL15, MRPL16, MRPL17, MRPL18, MRPL19, MRPL2, MRPL20, MRPL21, MRPL23, MRPL24, MRPL27, MRPL28, MRPL3, MRPL32, MRPL34, MRPL35, MRPL36, MRPL37, MRPL38,
MRPL39, MRPL4, MRPL40, MRPL41, MRPL42, MRPL44, MRPL45, MRPL47, MRPL48, MRPL49, MRPL50, MRPL51, MRPL52, MRPL53, MRPL54, MRPL55, MRPL57, MRPL58, MRPL9, MRPS10, MRPS11, MRPS12, MRPS14, MRPS15, MRPS16,
MRPS17, MRPS18A, MRPS18C, MRPS2, MRPS21, MRPS22, MRPS23, MRPS24, MRPS25, MRPS26, MRPS28, MRPS30, MRPS31, MRPS34, MRPS35, MRPS5, MRPS6, MRPS7, MRPS9, MRRF, MRS2, MRTFA, MRTFB, MRTO4, MS4A1,
MS4A10, MS4A13, MS4A18, MS4A6A, MS4A7, MS4A8, MSANTD2, MSANTD3-TMEFF1, MSANTD4, MSH2, MSH3, MSH4, MSH6, MSI1, MSI2, MSL1, MSL2, MSL3, MSLN, MSMB, MSMO1, MSMP, MSN, MSR1, MSRB1,
MSRB2, MSRB3, MST1, MST1R, MSTN, MSTO1, MSX1, MSX2, MT-CO1, MT-CO2, MT-CO3, MT-CYB, MT-ND1, MT-ND3, MT-ND4, MT1A, MT1H, MT3, MTA1, MTA2, MTA3, MTARC1, MTARC2, MTBP, MTCH1,
MTCH2, MTCL1, MTCL2, MTCL3, MTDH, MTERF1, MTERF3, MTERF4, MTF1, MTFMT, MTFR1, MTFR1L, MTFR2, MTG1, MTG2, MTHFD1, MTHFD1L, MTHFD2, MTHFS, MTHFSD, MTIF2, MTIF3, MTM1, MTMR1, MTMR10,
MTMR11, MTMR12, MTMR2, MTMR3, MTMR4, MTMR7, MTMR8, MTNAP1, MTO1, MTPAP, MTPN, MTR, MTRES1, MTREX, MTRF1, MTRF1L, MTRFR, MTRR, MTSS2, MTUS2, MTX1, MTX2, MTX3, MUC1, MUC16,
MUC2, MUC3A, MUC4, MUC5B, MUCL1, MUL1, MUM1, MUS81, MUSTN1, MUTYH, MVB12A, MVB12B, MVD, MVK, MVP, MX1, MX2, MXD1, MXD4, MXI1, MXRA7, MXRA8, MYADM, MYADML2, MYB,
MYBBP1A, MYBL2, MYBPC2, MYBPC3, MYC, MYCBP, MYCBP2, MYCBPAP, MYD88, MYDGF, MYEF2, MYEOV, MYF5, MYG1, MYH10, MYH11, MYH15, MYH9, MYL12A, MYL12B, MYL5, MYL6B, MYL7, MYL9, MYLK,
MYLK2, MYLK4, MYMK, MYNN, MYO10, MYO15A, MYO16, MYO18A, MYO19, MYO1A, MYO1B, MYO1C, MYO1E, MYO1H, MYO3A, MYO3B, MYO5B, MYO5C, MYO6, MYO7A, MYO7B, MYO9A, MYO9B, MYOC, MYOCD,
MYOD1, MYOF, MYOM2, MYOM3, MYORG, MYOZ1, MYRF, MYSM1, MYT1, MZF1, MZT2A, MZT2B, N4BP1, N4BP2, N4BP2L1, N4BP2L2, N4BP3, NAA10, NAA11, NAA15, NAA16, NAA25, NAA35, NAA38, NAA40,
NAA60, NAA80, NAALAD2, NAALADL1, NAALADL2, NAB1, NAB2, NABP2, NACC1, NACC2, NADK, NADK2, NADSYN1, NAE1, NAF1, NAGA, NAGK, NAGPA, NAIP, NALCN, NALF1, NALF2, NAMPT, NAMPTP1, NANOS1,
NANOS3, NANP, NANS, NAP1L1, NAP1L2, NAP1L3, NAP1L4, NAP1L5, NAP1L6P, NAPA, NAPB, NAPEPLD, NAPG, NAPRT, NARS1, NARS2, NASP, NAT1, NAT10, NAT16, NAT2, NAT8, NAV1, NAV2, NAV3,
NAXD, NAXE, NBAS, NBEAL1, NBEAL2, NBL1, NBN, NBPF11, NBPF12, NBPF14, NBPF15, NBPF20, NBPF3, NBPF4, NBPF6, NBR1, NCALD, NCAM1, NCAM2, NCAN, NCAPD2, NCAPD3, NCAPG, NCAPG2, NCBP1,
NCBP2, NCBP2L, NCBP3, NCEH1, NCF1, NCF4, NCK1, NCK2, NCKAP1, NCKAP1L, NCKAP5L, NCKIPSD, NCLN, NCOA1, NCOA3, NCOA5, NCOA6, NCOA7, NCOR1, NCOR2, NCR3LG1, NCS1, NCSTN, NDE1, NDEL1,
NDFIP1, NDFIP2, NDOR1, NDP, NDRG1, NDRG2, NDRG3, NDRG4, NDST1, NDST3, NDST4, NDUFA1, NDUFA12, NDUFA13, NDUFA2, NDUFA3, NDUFA5, NDUFA7, NDUFA8, NDUFA9, NDUFAB1, NDUFAF1, NDUFAF2, NDUFAF3, NDUFAF4,
NDUFAF5, NDUFAF6, NDUFAF7, NDUFB1, NDUFB11, NDUFB2, NDUFB3, NDUFB4, NDUFB5, NDUFB6, NDUFB7, NDUFB8, NDUFB9, NDUFS3, NDUFS4, NDUFS5, NDUFS6, NDUFS8, NDUFV1, NDUFV2, NDUFV3, NEBL, NECAB1, NECAP1, NECAP2,
NECTIN1, NECTIN2, NECTIN3, NECTIN4, NEDD1, NEDD4, NEDD4L, NEDD8, NEDD9, NEFH, NEGR1, NEIL1, NEK1, NEK10, NEK11, NEK2, NEK3, NEK4, NEK6, NEK7, NEK8, NEK9, NELFA, NELFB, NELL2,
NEMF, NEMP1, NENF, NEO1, NES, NET1, NETO2, NEU3, NEU4, NEURL1, NEURL2, NEURL4, NEUROD4, NEUROG2, NEUROG3, NEXN, NF1, NF2, NFAM1, NFATC1, NFATC2, NFATC3, NFATC4, NFE2, NFE2L1,
NFE2L2, NFE2L3, NFIA, NFIB, NFIC, NFIL3, NFKB1, NFKB2, NFKBIA, NFKBIB, NFKBID, NFKBIE, NFRKB, NFS1, NFU1, NFXL1, NFYA, NFYB, NGB, NGEF, NGFR, NGLY1, NGRN, NHEJ1, NHERF1,
NHERF2, NHLH1, NHLH2, NHLRC2, NHLRC3, NHP2, NHS, NHSL1, NHSL2, NHSL3, NIBAN1, NIBAN2, NIBAN3, NICOL1, NID2, NIF3L1, NIFK, NIN, NINL, NIP7, NIPBL, NIPSNAP1, NIPSNAP2, NIPSNAP3A, NIPSNAP3B,
NISCH, NIT2, NKAIN1, NKAIN2, NKAIN4, NKAP, NKAPD1, NKD2, NKPD1, NKTR, NKX1-1, NKX2-1, NKX2-2, NKX2-8, NKX3-1, NKX3-2, NKX6-3, NLE1, NLGN1, NLGN3, NLK, NLN, NLRC4, NLRP1, NLRP10,
NLRP11, NLRP12, NLRP13, NLRP14, NLRP2, NLRP3, NLRP4, NLRP5, NLRP7, NLRX1, NMB, NMD3, NME1, NME3, NME5, NME6, NME7, NME8, NMI, NMNAT1, NMNAT2, NMNAT3, NMRAL1, NMRK1, NMS,
NMT1, NMU, NMUR1, NNT, NOA1, NOAZFP, NOB1, NOBOX, NOC2L, NOD2, NODAL, NOL10, NOL11, NOL3, NOL4, NOL4L, NOL6, NOL7, NOL8, NOLC1, NOM1, NOMO1, NOMO2, NOMO3, NONO,
NOP10, NOP14, NOP2, NOP53, NOP58, NOPCHAP1, NOS2, NOSIP, NOSTRIN, NOTCH1, NOTCH2NLA, NOTCH3, NOTO, NOTUM, NOVA1, NOX1, NOX4, NPAP1, NPAS2, NPAS3, NPB, NPC1, NPC2, NPDC1, NPEPL1,
NPEPPS, NPFFR1, NPFFR2, NPHP1, NPHP4, NPHS1, NPHS2, NPIPA1, NPIPA3, NPIPB7, NPLOC4, NPM1, NPM2, NPM3, NPPA, NPPC, NPR1, NPR2, NPR3, NPRL2, NPRL3, NPS, NPSR1, NPTX2, NPVF,
NPY, NPY1R, NPY2R, NPY4R, NPY5R, NQO1, NR1D1, NR1D2, NR1H3, NR1H4, NR1I3, NR2C2, NR2C2AP, NR2F1, NR3C1, NR3C2, NR4A2, NR4A3, NR5A2, NRARP, NRAS, NRBF2, NRBP1, NRBP2, NRCAM,
NRDE2, NREP, NRF1, NRG1, NRG2, NRG4, NRGN, NRIP1, NRIP3, NRK, NRN1L, NRP1, NRP2, NRROS, NRSN1, NRSN2, NRXN3, NSA2, NSD2, NSD3, NSDHL, NSF, NSFL1C, NSG1, NSL1,
NSMAF, NSMCE1, NSMCE4A, NSMF, NSRP1, NSUN2, NSUN3, NSUN4, NSUN5, NSUN6, NSUN7, NT5C, NT5C1A, NT5C2, NT5C3A, NT5C3B, NT5DC2, NT5DC4, NT5E, NT5M, NTAN1, NTAQ1, NTF3, NTMT1, NTMT2,
NTN1, NTN3, NTN4, NTPCR, NTRK1, NTRK2, NTRK3, NUAK1, NUAK2, NUBP1, NUBP2, NUBPL, NUCB1, NUCB2, NUCLEOLIN, NUDC, NUDCD1, NUDCD2, NUDCD3, NUDT1, NUDT10, NUDT11, NUDT12, NUDT14, NUDT15,
NUDT16, NUDT16L1, NUDT17, NUDT18, NUDT19, NUDT2, NUDT21, NUDT22, NUDT4, NUDT6, NUDT7, NUDT8, NUDT9, NUFIP1, NUFIP2, NUMA1, NUMB, NUMBL, NUP107, NUP133, NUP153, NUP155, NUP188, NUP210, NUP214,
NUP35, NUP42, NUP43, NUP50, NUP54, NUP58, NUP62, NUP62CL, NUP85, NUP88, NUP93, NUSAP1, NUTF2, NVL, NWD1, NWD2, NXF1, NXF3, NXF5, NXN, NXNL1, NXNL2, NXPE2, NXPE3, NXPE4,
NXPH1, NXT2, NYAP2, NYNRIN, OAF, OARD1, OAS1, OAS2, OAS3, OASL, OAT, OAZ1, OAZ2, OAZ3, OBI1, OBP2A, OBSCN, OBSCN-AS1, OBSL1, OCA2, OCEL1, OCIAD1, OCIAD2, OCLN, OCRL,
OCSTAMP, ODAD1, ODAD2, ODAD3, ODC1, ODF2, ODF2L, ODR4, OFCC1, OFD1, OGA, OGDH, OGFOD1, OGFOD2, OGFOD3, OGFR, OGFRL1, OGG1, OGT, OIP5, OIT3, OLA1, OLAH, OLFM1, OLFML2A,
OLFML2B, OLFML3, OLIG3, OLR1, OMA1, OOSP1, OPA1, OPA3, OPALIN, OPCML, OPN3, OPN4, OPRK1, OPTC, OPTN, OR10A7, OR10AD1, OR10D3, OR10J3, OR10Q1, OR10R2, OR10S1, OR10V1, OR10X1, OR10Z1,
OR11H4, OR13C3, OR13D1, OR14K1, OR1Q1, OR2AE1, OR2AK2, OR2B11, OR2C3, OR2D3, OR2K2, OR2T11, OR2W3, OR4C15, OR4C3, OR4K1, OR4M1, OR4M2, OR4X2, OR51B5, OR51E1, OR51G1, OR51J1, OR51M1, OR51Q1,
OR51T1, OR56B1, OR5A2, OR5D16, OR5F1, OR5T1, OR5T3, OR5V1, OR6B1, OR6B2, OR6B3, OR6K3, OR6P1, OR6T1, OR7C2, OR8D1, OR8K1, OR8S1, OR8U3, OR9K2, ORAI1, ORAI2, ORAI3, ORC1, ORC3,
ORC4, ORC5, ORC6, OS9, OSBP, OSBP2, OSBPL10, OSBPL11, OSBPL1A, OSBPL2, OSBPL3, OSBPL5, OSBPL7, OSBPL9, OSCP1, OSER1, OSGEP, OSGEPL1, OSGIN2, OSM, OSMR, OSTF1, OSTM1, OSTN, OTOF,
OTOGL, OTOL1, OTOP1, OTOP2, OTOP3, OTP, OTUB1, OTUB2, OTUD1, OTUD3, OTUD4, OTUD5, OTUD6B, OTUD7A, OTUD7B, OTULIN, OTX2, OVCH1, OVOL2, OXCT1, OXER1, OXNAD1, OXR1, OXSM, OXSR1,
OXTR, P2RX1, P2RX2, P2RX3, P2RX4, P2RX5, P2RX7, P2RY1, P2RY10, P2RY11, P2RY12, P2RY13, P2RY14, P2RY2, P2RY4, P2RY6, P3H1, P3H2, P3H4, P4HA1, P4HA2, P4HA3, P4HB, P4HTM, PA2G4,
PABIR1, PABIR2, PABIR3, PABPC1, PABPC3, PABPC4, PABPC5, PABPN1, PABPN1L, PACC1, PACS1, PACS2, PACSIN1, PACSIN3, PADI2, PADI3, PAF1, PAFAH1B1, PAFAH1B2, PAFAH1B3, PAFAH2, PAGR1, PAICS, PAIP2, PAK1,
PAK1IP1, PAK2, PAK4, PAK5, PAK6, PALB2, PALD1, PALM, PALM2AKAP2, PALM3, PALMD, PALS2, PAM, PAN3, PANK2, PANK4, PANX1, PANX2, PAOX, PAPLN, PAPOLA, PAPOLB, PAPOLG, PAPPA, PAPSS1,
PAQR6, PAQR7, PAQR9, PARD3, PARD3B, PARD6A, PARD6B, PARK7, PARL, PARM1, PARN, PARP1, PARP10, PARP11, PARP12, PARP14, PARP16, PARP2, PARP4, PARP6, PARP8, PARPBP, PARS2, PARVA, PARVG,
PASD1, PASK, PATL1, PATZ1, PAWR, PAX2, PAX4, PAX6, PAX9, PAXBP1, PAXIP1, PAXX, PBDC1, PBK, PBLD, PBRM1, PBX1, PBX3, PBXIP1, PC, PCARE, PCBD1, PCBD2, PCBP1, PCBP2,
PCBP3, PCCA, PCCB, PCDH1, PCDH11X, PCDH11Y, PCDH12, PCDH17, PCDH18, PCDH19, PCDH7, PCDH8, PCDHAC2, PCDHB1, PCDHB10, PCDHB11, PCDHB12, PCDHB14, PCDHB15, PCDHB16, PCDHB4, PCDHB5, PCDHB6, PCDHB7, PCDHB8,
PCDHGC4, PCED1A, PCGF1, PCGF3, PCIF1, PCK1, PCK2, PCLO, PCM1, PCMTD1, PCMTD2, PCNA, PCNP, PCNT, PCNX2, PCNX3, PCNX4, PCOLCE, PCOLCE2, PCOTH, PCP4, PCSK1, PCSK2, PCSK4, PCSK6,
PCTP, PCYOX1, PCYOX1L, PCYT1A, PCYT1B, PCYT2, PDAP1, PDC, PDCD1, PDCD10, PDCD11, PDCD1LG2, PDCD2, PDCD4, PDCD5, PDCD6, PDCD6IP, PDCD7, PDCL, PDCL2, PDCL3, PDE11A, PDE12, PDE1A, PDE1C,
PDE2A, PDE3A, PDE3B, PDE4A, PDE4B, PDE4D, PDE4DIP, PDE5A, PDE6D, PDE7A, PDE7B, PDE8B, PDGFA, PDGFB, PDGFRB, PDHA1, PDHA2, PDHB, PDHX, PDIA3, PDIA4, PDIA5, PDIA6, PDILT, PDK1,
PDK2, PDK4, PDLIM1, PDLIM3, PDLIM4, PDLIM5, PDP1, PDP2, PDPK1, PDPN, PDPR, PDRG1, PDS5A, PDSS1, PDSS2, PDXDC1, PDXK, PDXP, PDYN, PDZD11, PDZD2, PDZD4, PDZD8, PDZD9, PDZK1,
PDZK1IP1, PDZRN3, PEA15, PEAK1, PEAK3, PEBP1, PEBP4, PECR, PEDS1, PEG3, PELI1, PELI2, PELI3, PELO, PELP1, PEMT, PENK, PEPD, PER3, PERM1, PES1, PET117, PEX1, PEX11A, PEX11B,
PEX13, PEX14, PEX16, PEX19, PEX2, PEX26, PEX3, PEX39, PEX5, PEX6, PEX7, PFAS, PFDN1, PFDN2, PFDN4, PFDN5, PFKFB2, PFKFB3, PFKM, PFKP, PFN1, PFN2, PFN3, PFN4, PGAM1,
PGAM2, PGAM4, PGAP3, PGAP4, PGAP6, PGBD1, PGBD2, PGBD3, PGC, PGCKA1, PGD, PGF, PGGHG, PGGT1B, PGK1, PGK2, PGLS, PGLYRP2, PGLYRP4, PGM1, PGM3, PGP, PGPEP1, PGPEP1L, PGR,
PGRMC1, PGRMC2, PHACTR1, PHACTR2, PHACTR3, PHACTR4, PHAF1, PHB2, PHC1, PHC2, PHC3, PHEX, PHF10, PHF11, PHF12, PHF14, PHF2, PHF20, PHF20L1, PHF21A, PHF23, PHF24, PHF3, PHF5A, PHF8,
PHGDH, PHIP, PHKA2, PHLDA1, PHLDA2, PHLDA3, PHLDB1, PHLDB3, PHLPP1, PHLPP2, PHOSPHO2, PHPT1, PHRF1, PHTF2, PHYH, PHYHIP, PHYKPL, PI15, PI16, PI4K2B, PI4KB, PIAS1, PIAS4, PICALM, PICK1,
PIDD1, PIERCE1, PIF1, PIGA, PIGB, PIGC, PIGG, PIGH, PIGK, PIGN, PIGO, PIGQ, PIGR, PIGS, PIGU, PIGX, PIGZ, PIH1D1, PIH1D2, PIK3C2A, PIK3C2B, PIK3C3, PIK3CA, PIK3CB, PIK3CD,
PIK3CD-AS1, PIK3IP1, PIK3R1, PIK3R3, PIK3R4, PIK3R5, PIKFYVE, PILRA, PILRB, PIM1, PIMREG, PIN1, PIN4, PINK1, PIP4K2C, PIP4P1, PIP4P2, PIP5K1A, PIP5K1B, PIP5K1C, PIPOX, PIR, PISD, PITPNC1, PITPNM1,
PITPNM2, PITRM1, PITX1, PITX3, PIWIL1, PIWIL3, PIWIL4, PJA1, PJVK, PKD1, PKD1L1, PKD1L1-AS1, PKD2, PKD2L1, PKD2L2, PKDCC, PKHD1L1, PKIA, PKIB, PKIG, PKM, PKMYT1, PKN1, PKN2, PKN3,
PKNOX2, PKP1, PKP2, PKP3, PKP4, PLA1A, PLA2G10, PLA2G12A, PLA2G12B, PLA2G15, PLA2G1B, PLA2G2A, PLA2G2D, PLA2G3, PLA2G4A, PLA2G4C, PLA2G5, PLA2R1, PLAA, PLAAT1, PLAAT2, PLAAT3, PLAAT4, PLAAT5, PLAC8,
PLAC9, PLAGL2, PLAT, PLAU, PLAUR, PLB1, PLBD2, PLCB1, PLCB2, PLCB3, PLCD1, PLCD3, PLCD4, PLCE1, PLCG1, PLCG2, PLCH1, PLCL1, PLCL2, PLCXD1, PLCXD2, PLD1, PLD2, PLD3, PLD4,
PLD5, PLD6, PLEC, PLEKHA1, PLEKHA2, PLEKHA3, PLEKHA4, PLEKHA5, PLEKHA6, PLEKHA7, PLEKHD1, PLEKHF1, PLEKHF2, PLEKHG1, PLEKHG2, PLEKHG4, PLEKHG5, PLEKHG6, PLEKHG7, PLEKHH3, PLEKHJ1, PLEKHM2, PLEKHM3, PLEKHN1, PLEKHO2,
PLEKHS1, PLET1, PLG, PLGRKT, PLIN1, PLIN2, PLIN3, PLK1, PLK2, PLK3, PLK4, PLK5, PLLP, PLN, PLOD2, PLP2, PLPBP, PLPP2, PLPP3, PLPP4, PLPP6, PLPPR3, PLPPR4, PLPPR5, PLRG1,
PLS3, PLSCR4, PLSCR5, PLTP, PLXDC1, PLXDC2, PLXNA1, PLXNA2, PLXNB1, PLXNB2, PLXNC1, PLXND1, PM20D2, PMAIP1, PMCH, PMFBP1, PML, PMM1, PMM2, PMPCA, PMPCB, PMS1, PMS2, PMVK, PNCK,
PNISR, PNKD, PNKP, PNLDC1, PNLIPRP3, PNMA1, PNMA6A, PNMA8A, PNMA8B, PNN, PNOC, PNP, PNPLA1, PNPLA4, PNPLA5, PNPLA6, PNPLA7, PNPLA8, PNPO, PNPT1, PNRC1, PNRC2, POC1B, POC5, PODN,
PODNL1, PODXL, PODXL2, POFUT1, POFUT2, POFUT3, POFUT4, POGK, POGLUT1, POGLUT2, POGLUT3, POGZ, POLA1, POLA2, POLB, POLD1, POLD2, POLD3, POLDIP3, POLE2, POLE3, POLG, POLH, POLI, POLQ,
POLR1A, POLR1B, POLR1C, POLR1D, POLR1E, POLR1F, POLR1G, POLR2A, POLR2B, POLR2C, POLR2F, POLR2H, POLR2I, POLR2J, POLR2J3, POLR3A, POLR3B, POLR3C, POLR3E, POLR3F, POLR3GL, POLR3H, POLR3K, POLRMT, POM121,
POM121C, POM121L12, POMGNT1, POMGNT2, POMK, POMP, POMT2, PON2, PON3, POP4, POP7, POPDC1, POPDC2, POPDC3, POR, POSTN, POTEB, POTEC, POTEE, POTEF, POTEG, POTEH, POTEI, POTEJ, POU2AF2,
POU2F1, POU2F3, POU3F4, POU4F3, POU6F1, POU6F2, PP13004, PPA1, PPA2, PPARD, PPAT, PPCDC, PPCS, PPDPF, PPDPFL, PPEF1, PPFIA1, PPFIA2, PPFIA3, PPFIBP2, PPHLN1, PPIA, PPIAL4G, PPIB, PPIC,
PPID, PPIE, PPIG, PPIH, PPIL2, PPIL3, PPIL4, PPIL6, PPIP5K1, PPIP5K2, PPL, PPM1A, PPM1B, PPM1D, PPM1E, PPM1F, PPM1G, PPM1H, PPM1K, PPM1L, PPM1M, PPM1N, PPME1, PPOX, PPP1CA,
PPP1CB, PPP1CC, PPP1R12A, PPP1R12B, PPP1R12C, PPP1R13B, PPP1R13L, PPP1R14A, PPP1R14B, PPP1R14D, PPP1R15A, PPP1R16A, PPP1R1B, PPP1R2, PPP1R21, PPP1R26, PPP1R27, PPP1R37, PPP1R3B, PPP1R3C, PPP1R3D, PPP1R42, PPP1R7, PPP1R8, PPP1R9A,
PPP2CA, PPP2CB, PPP2R1B, PPP2R2A, PPP2R2B, PPP2R2C, PPP2R2D, PPP2R3A, PPP2R3C, PPP2R5B, PPP2R5C, PPP2R5D, PPP2R5E, PPP3CA, PPP3CB, PPP3CC, PPP4C, PPP4R1, PPP4R1L, PPP4R2, PPP4R3A, PPP4R3B, PPP4R4, PPP5C, PPP6C,
PPP6R1, PPP6R2, PPP6R3, PPT1, PPTC7, PPWD1, PQBP1, PRAF2, PRAG1, PRAM1, PRAME, PRAMEF12, PRAMEF7, PRAMEF8, PRAP1, PRC1, PRCC, PRCP, PRDM1, PRDM10, PRDM11, PRDM14, PRDM15, PRDM2, PRDM5,
PRDM6, PRDM8, PRDX1, PRDX2, PRDX3, PRDX4, PRDX5, PRDX6, PREB, PRELID1, PRELID2, PRELID3B, PREP, PREPL, PREX1, PREX2, PRG4, PRICKLE1, PRICKLE2, PRICKLE3, PRICKLE4, PRIM1, PRIMA1, PRIMPOL, PRKAA1,
PRKAA2, PRKAB1, PRKAB2, PRKACA, PRKACB, PRKACG, PRKAG2, PRKAR1B, PRKAR2A, PRKAR2B, PRKCA, PRKCB, PRKCD, PRKCE, PRKCG, PRKCH, PRKCSH, PRKCZ, PRKD1, PRKD2, PRKD3, PRKG1, PRKG2, PRKN, PRKRA,
PRKRIP1, PRKX, PRLH, PRM2, PRM3, PRMT1, PRMT2, PRMT2IP, PRMT3, PRMT5, PRMT6, PRMT7, PRMT9, PRNT, PROC, PROCA1, PROCR, PRODH, PROKR1, PROKR2, PROM1, PROM2, PRORP, PROS1, PROSER1,
PROSER2, PROSER3, PROX2, PROZ, PRP4K, PRPF18, PRPF19, PRPF3, PRPF31, PRPF38B, PRPF4, PRPF40A, PRPF40B, PRPF6, PRPF8, PRPS1, PRPSAP2, PRR11, PRR12, PRR13, PRR14, PRR15, PRR15L, PRR23A, PRR23B,
PRR23C, PRR23E, PRR25, PRR29, PRR30, PRR33, PRR7, PRRC1, PRRC2A, PRRC2B, PRRC2C, PRRG2, PRRG3, PRRG4, PRRT3, PRRT4, PRRX1, PRRX2, PRSS1, PRSS16, PRSS21, PRSS22, PRSS23, PRSS3, PRSS33,
PRSS36, PRSS38, PRSS45P, PRSS48, PRSS50, PRSS53, PRSS54, PRSS55, PRSS57, PRSS8, PRTG, PRTN3, PRUNE1, PRUNE2, PRXL2B, PRXL2C, PSAP, PSAPL1, PSAT1, PSD2, PSD4, PSEN1, PSENEN, PSG11, PSG3,
PSG4, PSG5, PSG6, PSG8, PSG9, PSIP1, PSKH1, PSKH2, PSMA1, PSMA2, PSMA3, PSMA4, PSMA5, PSMA6, PSMA8, PSMB1, PSMB10, PSMB11, PSMB2, PSMB3, PSMB4, PSMB5, PSMB6, PSMB7, PSMC1,
PSMC2, PSMC3, PSMC4, PSMC5, PSMC6, PSMD1, PSMD10, PSMD11, PSMD12, PSMD13, PSMD14, PSMD2, PSMD3, PSMD4, PSMD5, PSMD6, PSMD7, PSMD8, PSMD9, PSME1, PSME3, PSME3IP1, PSME4, PSMF1, PSMG1,
PSMG2, PSMG3, PSPC1, PSPH, PSTK, PSTPIP2, PTAFR, PTAR1, PTBP1, PTCD2, PTCD3, PTCH1, PTCH2, PTCHD1, PTCHD3, PTCHD4, PTDSS2, PTEN, PTER, PTF1A, PTGDS, PTGER3, PTGER4, PTGES, PTGES2,
PTGES3L-AARSD1, PTGFRN, PTGIS, PTGR1, PTGR3, PTGS1, PTGS2, PTH1R, PTHLH, PTK2, PTK2B, PTK6, PTK7, PTMA, PTMS, PTP4A2, PTPA, PTPDC1, PTPMT1, PTPN1, PTPN11, PTPN12, PTPN13, PTPN14, PTPN2,
PTPN20, PTPN21, PTPN22, PTPN23, PTPN3, PTPN4, PTPN5, PTPN6, PTPN7, PTPN9, PTPRA, PTPRCAP, PTPRD, PTPRE, PTPRF, PTPRH, PTPRJ, PTPRK, PTPRM, PTPRQ, PTPRR, PTPRT, PTPRU, PTPRZ1, PTRH1,
PTRH2, PTRHD1, PTTG1, PTTG1IP, PUF60, PUM1, PUM2, PUM3, PURB, PURG, PUS1, PUS10, PUS3, PUS7, PUS7L, PUSL1, PVR, PVRIG, PWP2, PWWP3B, PXDC1, PXDNL, PXK, PXN, PXT1,
PXYLP1, PYCARD, PYGL, PYGO1, PYGO2, PYHIN1, PYM1, PYROXD1, PYROXD2, PYURF, PZP, Q1AN28, Q5VXX5, Q5XPU7, Q6ZRK0, Q6ZRL6, Q86TS6, Q86VG7, Q8NAS8, Q8NAX6, Q9H3C3, Q9P184, Q9P1G6, Q9P1L5, QARS,
QKI, QPCT, QPCTL, QRFP, QRICH1, QRICH2, QRSL1, QSER1, QSOX1, QSOX2, QTGAL, QTMAN, QTRT2, R3HCC1, R3HCC1L, R3HDM2, R3HDM4, RAB10, RAB11A, RAB11FIP1, RAB11FIP2, RAB11FIP3, RAB11FIP4, RAB11FIP5, RAB12,
RAB13, RAB14, RAB15, RAB17, RAB18, RAB19, RAB1A, RAB1B, RAB20, RAB21, RAB22A, RAB23, RAB25, RAB26, RAB28, RAB29, RAB2A, RAB30, RAB31, RAB32, RAB33B, RAB34, RAB35, RAB37, RAB3A,
RAB3C, RAB3GAP1, RAB3GAP2, RAB3IP, RAB40C, RAB4A, RAB5A, RAB5B, RAB6A, RAB6B, RAB6C, RAB7A, RAB9A, RABAC1, RABEP1, RABEP2, RABEPK, RABGAP1L, RABGGTA, RABGGTB, RABIF, RABL2A, RABL3, RABL6, RAC1,
RAC2, RAC3, RACGAP1, RACK1, RAD1, RAD17, RAD18, RAD21, RAD23A, RAD23B, RAD50, RAD51, RAD51AP1, RAD51AP2, RAD51B, RAD54B, RAD54L, RAD9A, RADX, RAE1, RAET1E, RAF1, RAG2, RAI14, RALA,
RALB, RALBP1, RALGAPA1, RALGAPA2, RALGDS, RALGPS2, RALY, RAMAC, RANBP17, RANBP2, RANBP3, RANBP3L, RANBP6, RANBP9, RANGAP1, RANGRF, RAP1A, RAP1GAP, RAP1GAP2, RAP1GDS1, RAP2A, RAPGEF1, RAPGEF3, RAPGEF4, RAPGEF5,
RAPH1, RAPSN, RARB, RARG, RARRES1, RARS1, RARS2, RASA1, RASA2, RASA3, RASAL1, RASAL2, RASD1, RASD2, RASEF, RASGEF1A, RASGEF1B, RASGEF1C, RASGRF1, RASGRF2, RASGRP4, RASL11A, RASL11B, RASL12, RASSF2,
RASSF3, RASSF5, RASSF6, RASSF8, RASSF9, RAVER1, RAVER2, RAX2, RB1, RB1CC1, RBBP4, RBBP5, RBBP6, RBBP7, RBBP8, RBBP8NL, RBBP9, RBCK1, RBFA, RBFOX2, RBKS, RBL2, RBM10, RBM11, RBM12,
RBM12B, RBM15, RBM15B, RBM17, RBM18, RBM19, RBM20, RBM22, RBM23, RBM25, RBM27, RBM28, RBM3, RBM33, RBM34, RBM38, RBM39, RBM41, RBM42, RBM43, RBM45, RBM46, RBM47, RBM48, RBM4B,
RBM5, RBM6, RBM7, RBM8A, RBMS1, RBMS2, RBMS3, RBMX2, RBMXL1, RBMXL2, RBP1, RBP5, RBP7, RBPMS, RBSN, RC3H1, RCAN1, RCAN2, RCBTB2, RCC1, RCC1L, RCCD1, RCHY1, RCN1, RCN3,
RCOR1, RCOR2, RCOR3, RDH13, RDH14, RDM1, RDX, REC114, REC8, RECQL, RECQL5, REDIC1, REEP4, REEP5, REEP6, REG1A, REL, RELA, RELB, RELCH, RELL1, REM1, REN, REP15, REPIN1,
REPS1, RER1, RERE, RERG, RERGL, RESF1, RESP18, REST, RET, RETNLB, RETREG2, RETREG3, RETSAT, REV1, REV3L, REX1BD, REXO1, REXO2, REXO4, RFC1, RFC2, RFC3, RFC4, RFC5, RFESD,
RFFL, RFK, RFNG, RFPL4A, RFTN2, RFX1, RFX2, RFX3, RFX5, RFX6, RFX7, RFX8, RFXANK, RGCC, RGL1, RGL3, RGL4, RGMA, RGN, RGP1, RGPD1, RGPD3, RGPD4, RGPD6, RGPD8,
RGS10, RGS11, RGS13, RGS14, RGS17, RGS18, RGS19, RGS22, RGS3, RGS4, RGS5, RGS6, RGS7, RHAG, RHBDD1, RHBDD2, RHBDD3, RHBDF2, RHBDL1, RHBDL2, RHEB, RHEBL1, RHEX, RHNO1, RHOA,
RHOB, RHOBTB3, RHOH, RHOJ, RHOT1, RHOT2, RHOU, RHPN1, RHPN2, RIBC1, RIBC2, RIC1, RIC3, RIC8A, RIC8B, RICTOR, RIGI, RIIAD1, RILP, RILPL1, RILPL2, RIMBP2, RIMKLA, RIMOC1, RIMS1,
RIMS2, RIMS4, RIN2, RINL, RINT1, RIOK1, RIOK2, RIOK3, RIOX2, RIPK1, RIPK2, RIPK3, RIPOR2, RIPOR3, RIPPLY3, RIT1, RITA1, RLIM, RLN3, RMDN2, RMDN3, RMI1, RMI2, RMND1, RMND5A,
RMND5B, RNASE10, RNASE11, RNASE2, RNASE9, RNASEH1, RNASEH2C, RNASEK, RNASEK-C17orf49, RNASEL, RNF10, RNF11, RNF111, RNF112, RNF113A, RNF113B, RNF114, RNF115, RNF121, RNF122, RNF125, RNF126, RNF128, RNF13, RNF130,
RNF135, RNF138, RNF14, RNF141, RNF144A, RNF145, RNF146, RNF148, RNF149, RNF150, RNF157, RNF167, RNF17, RNF170, RNF175, RNF180, RNF181, RNF182, RNF187, RNF19A, RNF2, RNF20, RNF207, RNF208, RNF213,
RNF214, RNF215, RNF216, RNF217, RNF220, RNF222, RNF24, RNF25, RNF26, RNF31, RNF32, RNF38, RNF4, RNF40, RNF41, RNF43, RNF44, RNF5, RNF6, RNFT1, RNFT2, RNGTT, RNH1, RNMT, RNPEP,
RNPEPL1, RO60, ROBO1, ROBO2, ROBO3, ROCK1, ROCK2, ROMO1, ROPN1, ROPN1B, ROPN1L, ROR2, RORA, RORB, RP1-241P17, RP2, RP9, RPA1, RPA2, RPA3, RPAIN, RPAP1, RPAP2, RPAP3, RPE,
RPF1, RPF2, RPGR, RPGRIP1, RPGRIP1L, RPH3AL, RPIA, RPL10, RPL10A, RPL10L, RPL11, RPL12, RPL13, RPL13A, RPL14, RPL17-C18orf32, RPL18, RPL18A, RPL19, RPL21, RPL23, RPL23A, RPL24, RPL26, RPL26L1,
RPL27, RPL27A, RPL28, RPL3, RPL30, RPL32, RPL34, RPL35, RPL36, RPL38, RPL39L, RPL4, RPL41, RPL5, RPL7, RPL8, RPL9, RPLP0, RPLP2, RPN1, RPN2, RPP30, RPP38, RPP38-DT, RPP40,
RPRML, RPS12, RPS14, RPS15, RPS15A, RPS16, RPS17, RPS19BP1, RPS2, RPS20, RPS21, RPS23, RPS25, RPS26, RPS27A, RPS28, RPS29, RPS3, RPS3A, RPS4X, RPS4Y1, RPS4Y2, RPS5, RPS6, RPS6KA1,
RPS6KA2, RPS6KA3, RPS6KA4, RPS6KA5, RPS6KA6, RPS6KB1, RPS6KB2, RPS6KC1, RPS6KL1, RPS7, RPS8, RPSA, RPTN, RPTOR, RPUSD1, RPUSD2, RPUSD3, RPUSD4, RRAD, RRAGA, RRAGB, RRAGC, RRAS, RRAS2, RRBP1,
RREB1, RRH, RRM2B, RRN3, RRP1, RRP15, RRP1B, RRP36, RRP8, RRP9, RRS1, RSAD1, RSAD2, RSBN1, RSBN1L, RSF1, RSKR, RSL1D1, RSL24D1, RSPH1, RSPH14, RSPH3, RSPH4A, RSPH9, RSPO1,
RSPO2, RSPO3, RSPRY1, RSRC1, RSRP1, RSU1, RTBDN, RTCA, RTF1, RTKN, RTL10, RTL3, RTL4, RTL6, RTL8A, RTL8B, RTL8C, RTN3, RTN4, RTN4IP1, RTN4R, RTN4RL1, RTN4RL2, RTP2, RTP3,
RTP4, RTP5, RTRAF, RTTN, RUBCN, RUBCNL, RUFY1, RUFY2, RUFY3, RUFY4, RUNDC1, RUNDC3A, RUNDC3B, RUNX1, RUNX2, RUSC1, RUSC2, RUVBL1, RUVBL2, RWDD1, RWDD2A, RWDD2B, RWDD4, RXFP1, RXFP3,
RXRA, RXRB, RXRG, RYK, RYR2, RYR3, S100A1, S100A10, S100A11, S100A13, S100A14, S100A2, S100A4, S100A6, S100A7, S100A9, S100B, S100PBP, S100Z, S1PR1, S1PR3, S1PR4, SAAL1, SAC3D1, SACK1A,
SACK1B, SACK1C, SACK1D, SACK1E, SACK1G, SACK1H, SACM1L, SACS, SAE1, SAFB, SAFB2, SAGE1, SALL1, SALL4, SAMD1, SAMD10, SAMD11, SAMD12, SAMD13, SAMD14, SAMD15, SAMD3, SAMD4A, SAMD4B, SAMD7,
SAMD8, SAMD9, SAMD9L, SAMHD1, SAMM50, SAMSN1, SANBR, SAP18, SAP30, SAP30BP, SAPCD2, SAR1A, SAR1B, SARDH, SARNP, SARS2, SART1, SART3, SASH1, SASH3, SASS6, SAT1, SAT2, SATB2, SAV1,
SAXO1, SAXO2, SAXO4, SAXO5, SAXO6, SAYSD1, SBDS, SBF2, SBNO1, SBNO2, SBSPON, SCAF1, SCAF11, SCAF4, SCAF8, SCAI, SCAMP2, SCAMP4, SCAND1, SCAND3, SCAP, SCAPER, SCARA3, SCARA5, SCARB1,
SCARB2, SCARF1, SCARF2, SCCPDH, SCD, SCD5, SCEL, SCFD1, SCFD2, SCG2, SCG3, SCGB1A1, SCGB1D2, SCGB1D4, SCGB2A1, SCGB2A2, SCGB2B2, SCIMP, SCLT1, SCLY, SCML1, SCML2, SCN11A, SCN1A, SCN2B,
SCN3A, SCN3B, SCN4A, SCN4B, SCN7A, SCN9A, SCNM1, SCNN1A, SCNN1B, SCNN1D, SCO1, SCO2, SCP2, SCP2D1, SCP2D1-AS1, SCPEP1, SCRG1, SCRIB, SCRN2, SCRN3, SCRT1, SCTR, SCUBE1, SCUBE2, SCUBE3,
SCYL2, SCYL3, SDAD1, SDC1, SDC2, SDC3, SDC4, SDCBP, SDCCAG8, SDE2, SDF2, SDF2L1, SDF4, SDHA, SDHAF2, SDHAF3, SDHAF4, SDHB, SDHD, SDK1, SDR16C5, SDR39U1, SDR42E1, SDR9C7, SDSL,
SEBOX, SEC14L1, SEC14L5, SEC16A, SEC16B, SEC22A, SEC22C, SEC23B, SEC23IP, SEC24A, SEC24B, SEC24C, SEC24D, SEC31A, SEC31B, SEC61A1, SEC61B, SEC61G, SEC62, SEC63, SECISBP2, SECISBP2L, SECTM1, SEH1L, SEL1L,
SEL1L3, SELE, SELENBP1, SELENOH, SELENOK, SELENOM, SELENON, SELENOS, SELENOT, SELENOV, SELL, SELP, SEMA3A, SEMA3C, SEMA3E, SEMA3F, SEMA3G, SEMA4B, SEMA4C, SEMA4D, SEMA4G, SEMA5A, SEMA5B, SEMA6A, SEMA6B,
SEMA7A, SEMG2, SENP1, SENP2, SENP3, SENP6, SENP7, SENP8, SEPHS1, SEPHS2, SEPTIN10, SEPTIN11, SEPTIN12, SEPTIN14, SEPTIN2, SEPTIN3, SEPTIN4, SEPTIN6, SEPTIN7, SEPTIN8, SEPTIN9, SERAC1, SERBP1, SERGEF, SERHL2,
SERINC1, SERINC2, SERINC3, SERINC4, SERINC5, SERP1, SERP2, SERPINA10, SERPINA7, SERPINB12, SERPINB3, SERPINB4, SERPINB5, SERPINB6, SERPINB7, SERPINB8, SERPINC1, SERPIND1, SERPINE1, SERPINF1, SERPINF2, SERPING1, SERPINH1, SERPINI1, SERTAD2,
SERTAD4, SESN2, SESN3, SET, SETBP1, SETD1A, SETD2, SETD3, SETD4, SETD5, SETD6, SETD7, SETD9, SETDB1, SETDB2, SETX, SEZ6, SEZ6L2, SF1, SF3A1, SF3A2, SF3A3, SF3B1, SF3B2, SF3B3

Set: Nasopharynx
